# JNJ1661010

Organism: Homo sapiens
Source: DGIdb

Targets (6):
- FAAH2 (fatty acid amide hydrolase 2): inhibitor; GuideToPharmacology
- GNAS (GNAS complex locus): DTC
- NFE2L2 (NFE2 like bZIP transcription factor 2): DTC
- TARDBP (TAR DNA binding protein): DTC
- ATAD5 (ATPase family AAA domain containing 5): DTC
- FAAH (fatty acid amide hydrolase): inhibitor; GuideToPharmacology
